NOS2-CD74 complex
Sus scrofa, Gene Ontology annotations

A protein complex comprising nitric oxide synthase 2 and CD74. This stable complex formation is thought to prevent CD74 degradation by caspases.

Identifier: GO:0035693
Parent terms: is a protein-containing complex
Aspect: cellular component
Evidence codes: IEA electronic annotation

Genes annotated directly (1):
- CD74 (CD74 molecule): part of, IEA
